GO term: regulation of bacterial-type flagellum-dependent cell motility by regulation of motor speed
Species: Escherichia coli K-12
Database: Gene Ontology annotations
Description: A process that modulates flagellum-dependent motility in bacteria by modulating the speed or direction of rotation of a rotary flagellar motor, mediated by interactions between the braking protein.
Identifier: GO:0071945
Synonyms: regulation of bacterial-type flagellum cell motility by regulation of motor speed
Parent terms: is a regulation of bacterial-type flagellum-dependent cell motility
Aspect: biological process
Evidence codes: IEA electronic annotation; IGI genetic interaction

Genes annotated directly (1):
- ycgR (flagellar brake protein YcgR): involved in, IGI PMID:20346719; IEA
